# daunorubicin metabolic process

Organism: Homo sapiens
Source: Harmonizome dataset GO Biological Process Annotations 2025
Set type: biological process
Association: gene-biological process associations from curated gene annotations
Measurement: association by literature curation

The chemical reactions and pathways involving daunorubicin, a chemotherapeutic of the anthracycline family that is given as a treatment for some types of cancer. (Gene Ontology, GO_0044597)

Genes (9):
AKR1A1 AKR1B1 AKR1B10 AKR1C1 AKR1C2 AKR1C3 AKR1C4 AKR7A2 CBR4

Link: http://amigo.geneontology.org/amigo/term/GO:0044597
